# sperm excess WBPhenotype:0000385

Organism: Caenorhabditis elegans
Source: WormEnrichr library Phenotypes WormBase 2018
Set type: genes associated with a phenotype

Genes (18):
mog-4, F45E12.5, mog-3, pam-1, Y75B12B.11, rsp-6, mog-1, cyn-4, mog-2, cap-2, fbf-1, R13A5.7, oef-1, gld-1, nath-10, fbf-2, rsp-5, mog-5
